Human rhinovirus A23 1B (VP2)
Homo sapiens, Enrichr library Virus-Host PPI P-HIPSTer 2020

Set type: human proteins that interact, or are predicted to interact, with a virus or viral protein
Resource: http://phipster.org/

Genes (26):
- APP (amyloid beta precursor protein)
- B2M (beta-2-microglobulin)
- BAG3 (BAG cochaperone 3)
- BRCA1 (BRCA1 DNA repair associated)
- CD46 (CD46 molecule)
- CD55 (CD55 molecule (Cromer blood group))
- CSMD3 (CUB and Sushi multiple domains 3)
- ELAVL1 (ELAV like RNA binding protein 1)
- FN1 (fibronectin 1)
- GRB2 (growth factor receptor bound protein 2)
- ICAM1 (intercellular adhesion molecule 1)
- ITGA4 (integrin subunit alpha 4)
- NPM1 (nucleophosmin 1)
- SELP (selectin P)
- SFN (stratifin)
- SRC (SRC proto-oncogene, non-receptor tyrosine kinase)
- STAT1 (signal transducer and activator of transcription 1)
- STAT3 (signal transducer and activator of transcription 3)
- SVEP1 (sushi, von Willebrand factor type A, EGF and pentraxin domain containing 1)
- VCAM1 (vascular cell adhesion molecule 1)
- YWHAB (tyrosine 3-monooxygenase/tryptophan 5-monooxygenase activation protein beta)
- YWHAE (tyrosine 3-monooxygenase/tryptophan 5-monooxygenase activation protein epsilon)
- YWHAG (tyrosine 3-monooxygenase/tryptophan 5-monooxygenase activation protein gamma)
- YWHAH (tyrosine 3-monooxygenase/tryptophan 5-monooxygenase activation protein eta)
- YWHAQ (tyrosine 3-monooxygenase/tryptophan 5-monooxygenase activation protein theta)
- YWHAZ (tyrosine 3-monooxygenase/tryptophan 5-monooxygenase activation protein zeta)
